positive regulation of vascular associated smooth muscle contraction
Aspergillus nidulans FGSC A4, Gene Ontology annotations

Any process that activates or increases the frequency, rate or extent of vascular smooth muscle contraction.

Identifier: GO:1904695
Synonyms: positive regulation of vascular smooth muscle contraction; up regulation of vascular smooth muscle contraction; up-regulation of vascular smooth muscle contraction; upregulation of vascular smooth muscle contraction
Parent terms: is a regulation of vascular associated smooth muscle contraction; is a positive regulation of vasoconstriction; is a positive regulation of smooth muscle contraction
Regulates: positively regulates vascular associated smooth muscle contraction
Aspect: biological process
Evidence codes: ISS sequence or structural similarity

Genes annotated directly (1):
- rhoA: involved in, ISS
